MINK/MINK1
Homo sapiens, PTMsigDB

Category: kinase substrate sites curated by PhosphoSitePlus

Substrates and sites (3):
- LATS1 (large tumor suppressor kinase 1): T1079
- NR3C1 (nuclear receptor subfamily 3 group C member 1): T562; T635; T524
- SMAD1 (SMAD family member 1): T322
